Organism: Dictyostelium discoideum
Source: Gene Ontology annotations
Aspect: biological process
Evidence codes: IBA biological aspect of ancestor; IMP mutant phenotype

Genes annotated directly (2):
- DDB_G0275869 (hypothetical protein): involved in, IBA
- regA (cAMP phosphodiesterase): acts upstream of or within, IMP PMID:15752425

GO term: regulation of release of sequestered calcium ion into cytosol
Any process that modulates the frequency, rate or extent of the release into the cytosolic compartment of calcium ions sequestered in the endoplasmic reticulum or mitochondria.
Identifier: GO:0051279
Synonyms: regulation of calcium ion (Ca2+) mobilization; regulation of calcium mobilization; regulation of cytoplasmic release of sequestered calcium ion (Ca2+); regulation of cytoplasmic release of stored calcium ion (Ca2+); regulation of release of stored calcium ion (Ca2+) into cytoplasm; regulation of release of stored calcium ion (Ca2+) into cytosol
Parent terms: is a regulation of calcium ion transmembrane transport
Regulates: regulates release of sequestered calcium ion into cytosol
Child terms with annotated genes: positive regulation of release of sequestered calcium ion into cytosol (1)
